Organism: Homo sapiens
Source: Harmonizome dataset GeneSigDB Published Gene Signatures
Set type: PubMedID
Association: gene-PubMedID associations by PubMedID of publication reporting gene signature
Measurement: association by data aggregation

Genes (90):
- CTSC (cathepsin C)
- IL10 (interleukin 10)
- NFKBIA (NFKB inhibitor alpha)
- PENK (proenkephalin)
- ADCY7 (adenylate cyclase 7)
- CORO1A (coronin 1A)
- FGL2 (fibrinogen like 2)
- VCAM1 (vascular cell adhesion molecule 1)
- RASSF5 (Ras association domain family member 5)
- EMP1 (epithelial membrane protein 1)
- LRG1 (leucine rich alpha-2-glycoprotein 1)
- TGFBI (transforming growth factor beta induced)
- CXCL2 (C-X-C motif chemokine ligand 2)
- CCL8 (C-C motif chemokine ligand 8)
- IL1B (interleukin 1 beta)
- RGS16 (regulator of G protein signaling 16)
- PDK4 (pyruvate dehydrogenase kinase 4)
- CCL4 (C-C motif chemokine ligand 4)
- BTG1 (BTG anti-proliferation factor 1)
- PTGER4 (prostaglandin E receptor 4)
- MKI67 (marker of proliferation Ki-67)
- NFIL3 (nuclear factor, interleukin 3 regulated)
- TGIF1 (TGFB induced factor homeobox 1)
- PLP2 (proteolipid protein 2)
- TNFAIP8 (TNF alpha induced protein 8)
- LGALS3 (galectin 3)
- GPR65 (G protein-coupled receptor 65)
- PLAUR (plasminogen activator, urokinase receptor)
- APBB1IP (amyloid beta precursor protein binding family B member 1 interacting protein)
- EGR2 (early growth response 2)
- HK2 (hexokinase 2)
- CCN1 (cellular communication network factor 1)
- RASA4 (RAS p21 protein activator 4)
- CTSB (cathepsin B)
- BCL2A1 (BCL2 related protein A1)
- PTPN22 (protein tyrosine phosphatase non-receptor type 22)
- CEBPB (CCAAT enhancer binding protein beta)
- CCR2 (C-C motif chemokine receptor 2)
- PHLDA1 (pleckstrin homology like domain family A member 1)
- PRKCD (protein kinase C delta)
- CCL2 (C-C motif chemokine ligand 2)
- HDC (histidine decarboxylase)
- CCL3 (C-C motif chemokine ligand 3)
- RASD1 (ras related dexamethasone induced 1)
- CELF2 (CUGBP Elav-like family member 2)
- IL1R2 (interleukin 1 receptor type 2)
- RGS2 (regulator of G protein signaling 2)
- PTK2B (protein tyrosine kinase 2 beta)
- PTPN1 (protein tyrosine phosphatase non-receptor type 1)
- ATF3 (activating transcription factor 3)
- TNFRSF1B (TNF receptor superfamily member 1B)
- TIPARP (TCDD inducible poly(ADP-ribose) polymerase)
- NR4A1 (nuclear receptor subfamily 4 group A member 1)
- SELE (selectin E)
- CYP26A1 (cytochrome P450 family 26 subfamily A member 1)
- TNFAIP2 (TNF alpha induced protein 2)
- CCR5 (C-C motif chemokine receptor 5)
- CXCL1 (C-X-C motif chemokine ligand 1)
- CTSS (cathepsin S)
- MYC (MYC proto-oncogene, bHLH transcription factor)
- CST3 (cystatin C)
- SELP (selectin P)
- CD48 (CD48 molecule)
- CCRL2 (C-C motif chemokine receptor like 2)
- BASP1 (brain abundant membrane attached signal protein 1)
- CSNK1D (casein kinase 1 delta)
- SOCS2 (suppressor of cytokine signaling 2)
- CXCR4 (C-X-C motif chemokine receptor 4)
- GLRX (glutaredoxin)
- TANK (TRAF family member associated NFKB activator)
- BHLHE40 (basic helix-loop-helix family member e40)
- EVI2A (ecotropic viral integration site 2A)
- KLF6 (KLF transcription factor 6)
- SYK (spleen associated tyrosine kinase)
- CYTIP (cytohesin 1 interacting protein)
- APOBEC1 (apolipoprotein B mRNA editing enzyme catalytic subunit 1)
- CCL5 (C-C motif chemokine ligand 5)
- MMP12 (matrix metallopeptidase 12)
- HLA-DMB (major histocompatibility complex, class II, DM beta)
- ODC1 (ornithine decarboxylase 1)
- CCNB2 (cyclin B2)
- EMP3 (epithelial membrane protein 3 (MAM blood group))
- GADD45A (growth arrest and DNA damage inducible alpha)
- ACKR3 (atypical chemokine receptor 3)
- PTGDS (prostaglandin D2 synthase)
- PLA2G7 (phospholipase A2 group VII)
- CCL7 (C-C motif chemokine ligand 7)
- CD63 (CD63 molecule)
- CTSZ (cathepsin Z)
- GEM (GTP binding protein overexpressed in skeletal muscle)

Gene set: 16397233-Table1
Study: PMID:16397233
Link: http://genesigdb.org/genesigdb/signaturedetail.jsp?signatureId=16397233-Table1
